Set: tyrosine catabolic process (GO:0006572)
Species: Drosophila melanogaster
Database: FlyEnrichr library GO Biological Process GeneRIF Predicted zscore
Set type: genes predicted for the term from their co-expression with genes already linked to it

Genes (26):
- ADD1 (ADD domain-containing protein 1)
- DCP2 (Decapping protein 2)
- DIP2 (DISCO Interacting Protein 2)
- disp (dispatched)
- E(bx) (Enhancer of bithorax)
- east (enhanced adult sensory threshold)
- enok (enoki mushroom)
- Fak (Focal adhesion kinase)
- fs(1)h (female sterile (1) homeotic)
- Girdin (girdin)
- hang (hangover)
- hop (hopscotch)
- kug (kugelei)
- kuz (kuzbanian)
- Nipped-A (Nipped-A)
- nito (spenito)
- Nup153 (Nucleoporin 153kD)
- pds5 (precocious dissociation of sisters 5)
- PDZ-GEF (PDZ domain-containing guanine nucleotide exchange factor)
- PlexA (Plexin A)
- Polr2A (RNA polymerase II subunit A)
- psq (pipsqueak)
- RasGAP1 (Ras GTPase activating protein 1)
- rno (rhinoceros)
- Src42A (Src oncogene at 42A)
- Tlk (Tousled-like kinase)
